BMAL1 (basic helix-loop-helix ARNT like 1) (part 6 of 6)
Homo sapiens, GTRD 20.06

Method: at least one ChIP-seq meta-cluster of the factor in the promoter, -1000 to +100 bp from the transcription start site

Bound genes, continued:
AC005920.1, IGHMBP2, BUD31, STAP2, RAC1, NFXL1, TMEM185B, CNOT8, AUNIP, ENSG00000224897, NMNAT2, KRT8P36, ACSF3, FKBP2, BAIAP2L1, FBXL13, CACNA1G, BSCL2, LTAP1, GPRIN2, ARPIN, TGDS, SLC35D3, GPR87, STRBP,
CHST11, KAT2A, DNAJB5-DT, ENSG00000250979, ENSG00000263620, AL049569.1, DHX37, FDX1, RFX1, C7orf25, ADSL, FBXO34, ZFP14, ENSG00000225871, KLHDC8A, DAB2, POLR1B, ENSG00000186301, TECPR2, HSPA2-AS1, TLE3, MIR375, KCNIP2, SHC2, GNRHR2,
DDN, MOB1B, OAZ2, AK8, SNAP91, AP003068.3, AARSD1, CHRNA5, AAMP, MTHFD2P1, DUX4L8, STN1, NALF2, DKFZP434A062, DIP2A, LINC01116, ENSG00000238049, SLC9A4, LOC124900528, CALM1, PCSK1N, OR8K4P, ANKS6, BASP1-AS1, RPL19,
TMED8, ENSG00000280607, DKK2, ANLN, CHURC1-FNTB, ZNF628, ENSG00000174403, ENSG00000266202, CCDC42, DGKZ, HHIP-AS1, FLNC-AS1, AC068473.5, ACAT2, SLC4A10, ENSG00000253603, BBOF1, ENSG00000267001, VAMP1, ADCK2, PLEKHG3, ENSG00000256292, NBN, CTPS2, WNT9B,
FBXO7, LOC124900188, APBA1, ENSG00000231369, TMCC2, TUBE1, PLS3, UCK1, AC090912.1, COL2A1, ERAP1, RNF13, HERC1, ANKAR, CPSF4L, MYORG, RAC2, PSIP1, TLK1, CBX6, BMPER, EGFLAM, ZNF395, ARHGEF4, NQO1,
LIFR-AS1, AL021391.1, KBTBD4, AC079763.1, H2AX, MIR4515, ZC3H6, L3MBTL3, ZNF577, RXRA, PXDN, SETD3, MRPL38, LINC01234, CCER2, COMMD7, TOLLIP, EDNRB, AGTPBP1, ENSG00000261548, POM121L9P, CCDC175, CTNNA1, NRIP3, RIT1,
FNDC3B, LOC124902826, NIFK, PRRG4, MYB, ANKRD22, SRSF2, PPM1K-DT, ARFGEF1-DT, KIF19, TBC1D2B, PARD3, KIAA1217, TAL1, NR1D1, SAPCD2, ENSG00000140650, PPP2R5B, AC134349.1, ENSG00000256803, RWDD3, COL4A2-AS2, CTDSP1, DOCK2, RPH3AL,
RNVU1-6, ENSG00000277809, PRAF2, CCDC122, SAYSD1, AL161640.1, GLP1R, NT5C, USP46, NR1H2, CCPG1, DDHD2, ACAP3, HID1, ZNF497, ARL5A, CASP2, ENSG00000230337, RMDN2, MRPL55, AOC4P, DDX1, NLRP1, MEIG1, AL020996.1,
ZMYM2, THBS1, MCM5, MZT2B, ACTL6B, LINC02218, CRIM1, FZD1, H2BC27P, PCDH15, UXT-AS1, GGCTP1, ATG101, MUL1, PPP1R3E, BRF1, CFAP54, LOC100133102, CAMLG, RTL8C, ENSG00000278942, TRIM41, CRK, LOC105372480, MCCC2,
USP34, CPNE7, RAB6A, ALG12, ENSG00000257389, ZNF367, DISP3, ENSG00000263307, RBBP6, EIF3L, TRPV6, AL627171.1, VCF2, HLTF-AS1, ABHD18, SPATA20, MIR4521, PRKRA, SLC25A5, ENSG00000247872, NDUFC1, FOS, RNF11, OXCT1, CPED1,
DDX11-AS1, SLC44A1, NRDE2, OTUD6B-AS1, TBC1D13, RPS6KA4, LEO1, EIF2D, SBF1, ZDHHC16, CLGN, DAAM2, LRP10, ENSG00000235746, GCNT1, LOC284788, RIC8B, SRRM2, ENSG00000272921, RABEP1, CYB561D1, ATG14, CASP9, FRS3, ENSG00000255909,
ZSCAN30, DCTN5, CFAP46, HPDL, NSUN3, DNAJA2-DT, RASSF8-AS1, LINC01844, LOC105375750, PMF1, NXF1, LOC124903667, TAMALIN, TMX3, SLC36A4, TTC39A, DLAT, ZNF575, SLC7A1, IL23A, SBK1, CDK9, AC026191.1, PTDSS1, DRAP1,
MIR4733, STPG2, CTDSPL, PDE8B, POGLUT3, ENSG00000245750, AC008060.4, SEMA5A, COG6, ENSG00000251342, RIPK2, BX284668.6, LSM1, AL031432.3, SEPTIN4, ZNF252P-AS1, ARID3B, SETDB2, NME7, DLX3, TNKS2-DT, ORMDL3, PMPCB, ADH5, SLC25A39,
SMIM10L2B, TP53BP2, PSMD2, ENSG00000279584, MAF, IDS, ENSG00000224620, ENSG00000253553, RCC2-AS1, ENSG00000228236, CNTNAP4, CHP2, ENSG00000271443, DYNLL2-DT, NADSYN1, DENND5B, ENSG00000231160, CSTF3, PRRG1, CEP170, RPL7P25, JPH4, CRYBB2P1, PDGFA-DT, MATR3,
PATL2, ENSG00000231741, TRAPPC5, RTTN, TOP2A, RPL13, UFSP1, LDHC, HYI-AS1, PIGZ, TMEM161B, AC020659.2, MXD3, GABARAPL2, GPR20, RGS16, DAP3, ENSG00000258417, ENSG00000263884, BCAT2, JMJD8, STX17, CDK4, EDRF1, PRDM6,
ENSG00000237276, OMA1, AKT1S1, CCDC77, TTC3, ZNF318, PACSIN3, MIR378A, AHI1, U73169.1, BLOC1S2, ZBTB45, SOX8, SMCR8, SNORD63B, SGSM3, NRP1, ARHGEF40, PGF, NUDT11, SLC38A2-AS1, MARCHF7, SRRT, ALDOA, DRAXIN,
WDR59, RRBP1, NDUFA8, NOC3L, HAT1, PSME2, ENSG00000203706, AL136301.1, ITGB2, PDK3, ENSG00000267395, NSMF, VDAC2, CTSF, ZNF236-DT, IL15RA, TMEM260, ANKRD36B, ENSG00000237980, DNAJC3, MYL6B, TIMM17A, IBA57, ENSG00000282836, TYW3,
RPPH1, HEATR5B, HEXD, NECAB2, SPR, RSPO2, VTI1B, JRKL, MIR933, GLIPR2, SERPINB1, CAPN5, TWIST2, EEF2KMT, ENSG00000137843, HEBP2, ZNF843, TBX5, RANBP1, ZNF786, FKBP7, ZNF57, HHIP, SRSF6, BCAN,
SNX16, TRMO, HNRNPA3, GALNT16, SLC30A6-DT, DNAJC9-AS1, ASIC1, MTF2, DHRS7, SZRD1, PPFIA1, ZNF852, HCP5, TXNRD1, MCOLN1, DNA2, SMAD3, ADGRA3, AC020978.4, SLC25A48, MFNG, ENSG00000234688, KCNT1, DLX2, STAU2,
LCP2, LINC03002, STK11IP, AC010336.1, TRAF6, CARS1, ACSL1, LINC02009, STK17A, MRFAP1L1, ZNF467, MT-TP, ATP6V1H, PRIMPOL, ZNF581, ZC3H7B, C2, MAT2A, AL606537.1, DZIP1L, EIPR1, MYPOP, EP400P1, ENSG00000267426, FBXO42,
CUEDC1, ETFB, BPHL, NUDT7, PSMD12, DPY19L4, KDM2A, GPR137C, PCBP2, DTD1, SLC39A4, ENSG00000171714, WNT2B, PHF5A, SOHLH1, EFHC1, HSD17B6, WDR90, SETMAR, ICMT-DT, HK2-DT, TMEM94, GUK1, NENFP3, MARCHF1,
NPHP3, ENSG00000275645, KIF3A, ANAPC13, TSC22D4, AC016813.1, ENSG00000167807, HPF1, ZSWIM4, ARMC10, PTPRA, PTK7, CAND1, KRT9, NTAN1, GNB5, ENSG00000278144, ADGRG5, GSTK1, ENSG00000213453, SP8, FBXO34-AS1, UBE2U, GEMIN6, RDH10-AS1,
ENSG00000231441, RASL10A, TSPAN17, ENSG00000279876, COX6B2, AL117328.2, AC007029.1, ENSG00000238257, TMEM92, NDUFAF1, GTF2H4, TMEM120A, SYT16, AC092720.1, TTC21A, KIF9, LUC7L2, UCP2, ZNF155, GLUD1P2, AC005523.1, ZDHHC21, ENSG00000255073, AL353651.1, MYO15B,
GTPBP1, AP3B2, ENSG00000271919, ILRUN, AC020910.5, RNF43, UNK, HSBP1, FGD4, CMTM5, MTCH2, AC092117.1, SH3RF3, RESF1, SARAF, PPP1R16A, CLTB, ZNF692, PPP2R5D, AC022154.1, POFUT4, DRAM1, SLC19A3, SIPA1L1, ENSG00000280233,
WSCD2, DUT-AS1, INKA2-AS1, ZNF721, CARS2, PLPP2, PLIN5, MRPS5, HEATR5A, PAQR3, TRA2A, CSPP1, C10orf67, ZPR1, ENSG00000226987, ABHD4, INKA2, ATP23, AL359764.1, LENG8, C8orf44, MERTK, ZKSCAN8, DRC8, ENSG00000280211,
HTR6, TMED7, AC134772.1, FKBP3, EBAG9, ISG20, ADCY5, ENSG00000213790, RBX1, RASA1, NUDT2, KCNK2, NUP50-DT, CCDC18, ADGRL1-AS1, CLUH, YAE1, SLC4A3, RELB, ENSG00000271200, ENSG00000231188, SIKE1, HUNK, RAB34, FAM204A,
PIK3CB, MTERF4, CRKL, METTL2A, ENSG00000258539, DOP1B, LGALS1, MEIS2, PLPP1, ISG20L2, RMI2, GBX2, OFD1P17, PAWR, TIMM23B, ARAP1, RCCD1, COG4, CDC40, FAIM, PARN, BRME1, SREK1IP1, CDRT15P3, CD274,
ENSG00000247735, KMT2B, CSGALNACT1, C16orf95, VARS2, PSMB6, ZNF175, TOMM34, TAF15, FAM149A, SOCS4, KCTD1, ENSG00000277479, KU-MEL-3, ITK, CIAO2B, ENSG00000244513, AC091965.1, SRSF3, PPP1R11, ENSG00000279106, RPL21P74, DACT1, Z98752.4, PEA15,
OGDHL, H2AC17, SUPT7L, SESTD1, ENSG00000177855, WDR76, ZNF500, PLOD1, UMPS, ZNF585B, ASB16-AS1, JADE1, ERF, KCNK3, ENSG00000259003, RNF121, NFRKB, DGAT2, AC034102.6, DNAJC16, IKZF4, LINC00857, ZNF143, CDH4-AS2, LMBRD1,
GNB1L, SLC17A7, ZBTB25, ENSG00000230097, COLEC11, IDH3A, DOCK11, NDUFA13, AC002310.2, ACOX3, MRPL49, TMBIM4, MBTPS1, RECK, ENSG00000273154, SUGT1, HSPA9, CDH23, TMEM18, ATXN7L3, CCDC38, ATF6, ENSG00000229360, AC018648.1, STX3,
AL139193.1, BDKRB2, CDH24, RUVBL1, SYNPR, ENSG00000278938, CDCP2, OPA1, DCUN1D2, ADAMTS10, WDR97, ENTPD8, ENSG00000261197, SPEN, KCNIP2-AS1, ENSG00000254348, INPP5B, PSD2, GNAZ, MCTP2, NME1, BAZ1A, AP005202.1, FBXO45, ZYG11B,
KRTAP5-AS1, SLC16A6, ENSG00000213160, AL355073.1, LAMA3, ENSG00000223734, PLEKHM3, FAM171A1, AC005736.2, BRK1, GALNT9, SNX30, ENSG00000236857, H2AC14, RNU1-1, ARMC12, GRIK4, EPDR1, NBPF15, DLX6, PLEKHH1, GPR63, ERLN, AL592494.1, HNRNPA0,
OLA1, WDR36, THBS2, SELENOW, TWSG1-DT, ITGB1BP1, AP3D1, Z99943.1, SLC30A6, NXPH1, SUN1, KLHL24, BCL7A, TMEM177, EXOC8, CDK5RAP2, ENSG00000215317, PRUNE1, DHRS3, DUSP9, GTF3AP2, ENSG00000227925, DNAJB5, ARFGEF2, IVD,
NOP53, PACC1, CCDC174, RASGEF1B, ATP5PF, CDC7, NANS, GYG2, ENSG00000264668, MIR4674, CRYM, PNRC1-DT, RILPL2, SNRNP200, TNFAIP8, GRPEL1, SCAANT1, RNF39, STT3A, PDGFA, SLC41A3, HOOK3, JRK, TCEA1P4, MUC12,
EMC1-AS1, ZNF398, HHATL, NPFFR1, GBA1, METTL9, H4C1, INTU, FBXL17, AL136982.7, SPEN-AS1, MEX3A, HIC1, LMNB1, OLFML2B, TBC1D15, IVNS1ABP, TCP11L1, DBR1, COP1, CSRP3, COX20, SCAMP4, BCL3, ENSG00000278986,
ENSG00000258457, HERPUD2, DLG1-AS1, QRSL1, GGT5, FICD, SAP30-DT, SCML1, CT66, KANSL2, ENSG00000236703, TAF9B, ENSG00000259848, SNHG20, LYPLA2, ARID3C, AL138767.1, RPS16, ENSG00000258691, RNF183, CRTAC1, RAB21, NECAB3, EOGT, FBXL15,
ZNF511, MMUT, AC064807.3, TCAP, PYCR1, ENSG00000263146, EEF1AKMT2, MPV17L2, ENSG00000144785, OPLAH, ACTN3, THEM6, CDC50A, UBE2G2, GPC1, RINT1, CLSTN1, PDPN, PTMAP5, GLMN, AC013472.2, FNBP4, PIP4P2, NOC2L, AL137078.1,
ENSG00000232909, PPOX, UBE2J2, CERT1, LGALSL, MCAT, GFOD2, HOMER2, CALML4, TASOR, ACO1, SGK2, BTBD8, PPP2R5C, TARS2, TIGD3, COL9A2, MIR5696, MTMR12, RPAP2, NT5C1B, NT5DC2, TJP1, LINC02901, MIR4531,
BARD1, PEX7, AIP, NPHP3-AS1, PDIA3, MIR5739, LNPEP, LOC105372165, CCDC171, SLC7A5, GORAB-AS1, OSBP2, SLC25A20, ENSG00000283143, TMEM171, SLC37A4, RETREG1, HLTF, FAU, KIF18B, ALDH16A1, VSIR, MARVELD3, DST, NAV1,
SRPRA, ANKZF1, AC090193.1, ENSG00000267110, RNF214, KIF22, KIFC1, SLC13A5, SEMA3D, SRRM3, CHI3L2, AC012615.4, LOC105371773, GPATCH4, UBQLN1-AS1, AC020922.4, HTR7P1, CEBPG, LOC127814295, BLOC1S1, IPPK, AHSA1, LINC03011, PLA2G12A, ESPN,
KCNQ3, C1orf216, ENSG00000249065, MCFD2, C1orf94, PSMA4, CAMKMT, ATP6V1G2, ZSWIM6, SLC24A1, NOTCH1, MTA2, MPP3, ANKRD1, RELT, RNU6-8, TMED7-TICAM2, SLC39A14, DERL2, SDF2, DNMT3A, PARK7, MINPP1, AATF, SRXN1,
WDR77, MKRN1, SEMA3C, IFT70B, TMEM9, RPL18, TOR3A, PRKG1-AS1, AC015712.7, STAT1, RPL10P15, ENSG00000237398, ENSG00000281010, ENSG00000243453, SPPL2B, LINC02731, PNPT1, POPDC3, NPM2, PHOSPHO1, PPIL4, ENSG00000255432, ENOSF1, VPS72, APEX1,
SNORA57, NOP9, ENSG00000224162, RPAIN, TMEM144, LOC100420966, TADA3, AMN1, ENSG00000228209, ASCL5, PARP15, PICART1, IFNAR1, TCERG1, USP7, MOSPD3, LOC105370645, CDC42BPG, ACER2, PLD2, LNCATV, ENSG00000253477, TIGD1, ENSG00000251204, LINC01819,
SLC25A21, NTN3, KLHL11, AC105206.1, ENSG00000227398, PNKD, ENSG00000273998, RAD50, METTL25B, ESCO1, LOC124902096, WDR83OS, EMC3, CNOT12, HDGFL3, PSMD6, ALDH1B1, WSCD1, ZFYVE21, ENSG00000271022, RETSAT, AL450306.1, BEX1, ENSG00000276528, AC079305.3,
ETF1, ENSG00000247317, ASB6, TRMT2A, SLC8B1, NOL8, STAG2, AC010336.6, SLC26A6, KLKB1, MFSD2B, RPS18, HSF2, ANKDD1A, DMTN, AL449423.1, RPL6P1, GTF2IP12, RPL10A, PPL, UBA6-DT, SPAG8, MRPS11, TP53INP2, IMP3,
RREB1, ENSG00000234784, SUV39H2, SCN9A, DCTN3, ENSG00000279035, SRP9, ARHGEF39, HSP90AA1, LOC101928965, GLS, AP005137.2, LOC124904890, ST6GALNAC2, TSR3, CUEDC2, KDM7A-DT, TMEM167B, OXTR, ANKRD20A11P, COX7A2L, ZBTB14, SLC39A7, ENSG00000229046, NECTIN3,
PYCR3, RTBDN-AS1, UACA, KRT18P14, SPTSSB, CHSY3, EPN1, PRKD3, ENSG00000278773, ENSG00000213189, VEGFA, RAMP3, SNX24, NPIPB2, HPS1, MIR3929, ACSL4, AC131254.2, DNPEP-AS1, AC083843.2, ZNF775, ZBTB39, ENSG00000267858, YIPF3, CEMIP,
AP1AR, TTC23L-AS1, STK4, ENSG00000231296, ENSG00000230185, MIR184, PRR4, CD40, AIMP2, RNF19A, WDR4, ENSG00000230273, AL139035.1, VAC14, MRPL51, LOC100128093, NRGN, DAPK2, UPF2, TRIB3, LZTFL1, URM1, SLC60A2, SCPEP1, TRHDE,
ENSG00000249360, AL009181.1, DEUP1, INPP4A, DUSP4, HCCS-DT, UBE2Q1, ANKHD1, WDFY4, ABCA4, TSEN15, TLE4, TGFBR3, COMMD3, AC243829.1, PHF19, PDE4D-AS1, TP53I3, ERICH1, C9orf72, ZC2HC1C, DSC2, TET3, ENSG00000248925, ABCG1,
TRIQK, LRRC61, SLC43A3, METAP1, ALDH1A2, CYP1B1-AS1, SNX6, FYTTD1, KLF13, ARMC7, MLH1, TNPO3, NDFIP1, FAT3, SYS1, MEGF10, ENSG00000260342, CDH15, LINC01606, ENSG00000228404, HNRNPH2, AFMID, OXSM, LIPA, PMEL,
CCDC183, ZZZ3, AL050402.1, VIPR1, NDUFV2, CTSA, ENSG00000243014, RBM3, USP45, ENSG00000238123, GRAMD1C, TBX20, ELOC, PTPRD, CACNA1D, SMC2, STEAP4, GABRA4, TMTC2, SNHG31, THAP7-AS1, BMPR1A, EVA1A, SNHG33, CBFA2T2,
STON2, TMEM39A, NIBAN2, GCATP1, TPR, MATCAP2, SEC31A, TMEM68, ENSG00000234107, CDK17, COXFA4, MAN1C1, OXLD1, ZC3H4, SCAF1, ZNF324, EPC2, TMEM87A, SLC25A23, EMC7, ENSG00000228639, DGCR6L, IQUB, PATJ, DPY30,
SDHAP2, LINC00668, VGF, PANK3, TLK2, GOLGB1, Z99916.1, ICA1L, PIK3CA, ZNF316, ENSG00000234043, TNXB, AK3, DXO, GATD1-DT, ZNF365, NETO1, ENSG00000269921, LINC01962, ZMYND12, SAMTOR, SH3BGRL3, DMXL1, UXS1, LMAN1L,
SNX5, ARL2, FRG1HP, FPGT, ENSG00000271119, SOX18, PPP1R13B-DT, CLK2, CDCA4, MVB12A, NSMCE4A, NTRK3, DEDD2, ENSG00000249599, MAGI1, LOC100533631, SLC22A7, KCNV1, SLC2A11, ENSG00000279257, DRC4, SPEF2, PSMD3, ZNF444, PIM2,
MAPK9, AHNAK, AHCYP4, CHD6, CSPG4, GNA13, DMGDH, TMUB1, PYM1, ILK, AC002480.4, UBA52, FOSL2-AS1, DYRK4, ENSG00000268364, ARRDC4, SPDYC, VIRMA, AL022313.2, PPM1J, SENP1, H1-0, FAM149B1P1, PIERCE2, GNB4,
NKX1-1, PRRC1, FPGS, ENSG00000258503, CHST12, LMBRD2, LINC02280, RAPGEF6, GHITM, ENSG00000241529, AC103952.1, ENSG00000272894, S100A11, KCTD20, ENSG00000231147, MFSD2A, ATP11A, RNF144A, RPL12, FCHSD1, KMT2D, PEAR1, ENSG00000225914, MAP1B, SYPL2,
ADCK5, CLVS2, TACR1, PARP2, HSPA14, RASL11A, C15orf40, NPTX2, CIBAR1, AC084018.2, ENSG00000253100, ATP9A, SMOC2, WDR82, FARSA-AS1, ABHD11, NOL12, ZNF383, UVRAG, ATAD1, QTRT2, AL162258.2, TOR1A, WDR45B, ENSG00000148362,
MARK1, CCDC40, ENSG00000224946, VANGL1, LZTS1, AL691403.2, GVQW3, CACNA2D4, RASSF2, USF1, PDIK1L, FAM151B, SPAG1, WWTR1, MIR22HG, LITAF, ATG2A, MIR1193, BCL2L2, PPP1R21, AL513320.1, ALDH9A1, ENSG00000275198, ARPC1B, ENSG00000228132,
RAB10, PEX13, MYBL2, MT-TV, KLF10, ALKAL2, TMX2-CTNND1, KLRG1, ZDHHC24, RNFT2, CCDC91, ENSG00000272969, ENSG00000230021, ZNF576, PRSS51, ENSG00000257674, RN7SL636P, SLC11A2, ARHGAP29, ENSG00000260475, KCTD14, CNIH1, PGM3, LCMT1-AS1, STK3,
COMTD1, FBXW11, DPH7, BOLA1, TRAF7, RABAC1, SBNO1-AS1, LYST, AC126773.6, CHN1, RNF44, NUMBL, SLC39A8, SAP30, LINC01347, RPS5, THSD1, ENSG00000225398, CCDC14, ADD3-AS1, AC019197.1, ENSG00000257252, SCNN1G, DDIT4-AS1, ENSG00000200084,
ENSG00000248121, ENSG00000224078, LOC105371062, ENSG00000214145, ENSG00000257489, AC145285.3, WASHC5, TMEM123, RAB20, EME1, LOC101929536, ENSG00000271538, PRMT7, PSME4, GLCCI1, CDR2, CDC73, CMTM4, PCGF3, HOXA7, LIMCH1, ZNF518A, TLCD1, MIRLET7I, PNPO,
ADHFE1, IQGAP3, URB1, QRFP, PCSK7, ENSG00000234025, ZBED8, SLC8A2, ENSG00000242573, ENSG00000236352, CSNK1E, ZNF587B, AC023794.6, SNX18, JMJD7-PLA2G4B, PGRMC2, KANK2, ISL2, ETS2, GYPC, FBXO33, ENSG00000250347, ATXN7, CCDC197, TMEM116,
GLB1, RAPGEF1, NCOA5, SAR1A, DNAAF4, ENSG00000241990, KLK11, ACTR5, AC007834.1, POR, OTUD5, AC087752.3, LOC102723413, LOC124903523, SNORA48, PROCA1, AC027031.1, USE1, IQCB1, SNORD46, ENSG00000233483, TNK2, AC022364.1, PALLD, AC103993.1,
GRIK1, SLC13A3, ATP8B1, CELSR3, ENSG00000225975, RAB11FIP4, ADGRG7, DHH-AS1, ZNF239, ENSG00000233639, NSG2, RAVER2, ZNF248, UBFD1, KDR, IBA57-DT, DBIL5P, ZC3H10, CRACDL, BATF3, NDUFB3, KRAS, PHC3, POLM, ATMIN,
LINC00662, AC008825.1, ENSG00000277611, CPEB1-AS1, PDS5B, PRKAB1-AS1, PTGER2, SYNE3-AS1, LOC101929538, POLR2E, ATG4D, USP10, ATIC, INSYN1, ZNF501, AC079313.2, AP000873.3, ZBED5, ATF7-NPFF, UBE2B, ZNF579, WDR1, NCOA3, NAV2, SLX9,
ETNK1, ARL2BP, ENSG00000231525, PDCD11, CDC34, ZCWPW1, FYRD1, LINC00237, DSE, SGCA, CD7, PIGT, GDPD4, PPIG, FTH1P10, PATL1, RABGEF1, RNF7, LOC100505942, ME3, LINC03007, SEPTIN7P2, MIR9-3HG, CEP112, PPP1R2,
MIR212, NKPD1, EIF3I, EME2, HNRNPR, ARHGAP6, DDX18, ENSG00000275630, ENSG00000261333, RPL36AP34, NFATC2, STOML1, RASIP1, SKP1, ADIPOR2, AL162311.3, CATSPER2P1, TMEM125, CSTP2, ST3GAL2, KIF26A, FER1L4, MIR208A, SPICE1, CACNA1H,
IFT54, ISLR2-AS1, AL137027.1, MT-RNR2, MTND5P11, SCRN2, TTC12, LINC01018, ENSG00000197744, PWWP3A, SLC22A17, ARK2N, LIN7B, FAR1, VPS37C, EFNA4-EFNA3, ATP5F1C, XRCC5, RAB11A, TIMM8B, ENSG00000222439, TCN2, INPP5A, MIR4689, RNPS1,
PARP3, DTNB, EIF4B, ENSG00000263934, ENSG00000273155, MCF2L, ABHD12, AGO3, TTF2, SOX13, ENSG00000215288, MTDH, SYT13, AC084082.1, ENSG00000228485, CACUL1, KIF26B-AS1, ENSG00000234026, NCLN, AC006058.3, IFT25, LINC01503, AC009126.1, CRIP3, LOC107985579,
GUCD1, CDKN2D, SGPP1, ELOVL3, KATNB1, ENSG00000255139, C1orf35, KCNC4, PGM5P2, ENSG00000215353, FOXJ1, ENSG00000264772, SH2D3C, ARHGAP1, ACAD10, MAN2B1, ENSG00000188477, ATP5F1D, SCN4B, ACTMAP, MIR3681HG, RPS10, ZNF280D, PRODHLP, TRAJ35,
SHOC2, NXNL2, SMC6, IGF2BP3, ARMC5, KIF20B, PTPN23-DT, SAMD15, BAD, DZANK1, NUMA1, WLS, AL135908.1, KIRREL3, FOXQ1, AC018529.1, SDHB, ARHGAP21, AL645608.1, MKS1, PSTK, QARS1, USP27X-DT, ZNF512, Z93241.1,
MAST1, BTBD1, ENSG00000266473, AC005696.2, RFPL4AP5, LHX4, AQP1, ZNF334, IL34, CSPG5, FA2H, SLC39A9, ENSG00000233117, ENSG00000124593, DIDO1, AC125494.1, STK32B, BZW1, TSC22D1-AS1, AC006449.6, HIVEP1, SRD5A3-AS1, RNA5SP85, EDIL3, RBM28,
ESR2, TEX29, SMYD2, HNRNPUL2-BSCL2, DSEL-AS1, NEK6, LINC01273, MANBA, PFAS, MCM2, RPRD1B, PITX2, ENSG00000266501, CNTFR, TBC1D22A, XPO4, RPL32P4, GNAL, FAM50A, LAPTM5, PMS2P7, TEX41, ENSG00000278324, ENSG00000236200, ENSG00000232912,
TSPAN5, SNORD59A, PLS1, LINC02559, FOXP2, RHEBL1, PGM2, RASL11B, ADAMTS13, ENSG00000270775, CSTF3-DT, STMP1, ENTR1, CUL2, FAM13C, USP29, MIF4GD-DT, COL23A1, RBAK-RBAKDN, DEK, COMMD5, PPP1R15B, NUS1, CBLL1-AS1, KDSR,
CPTP, ALPL, LOC101927993, TSFM, SMIM14, MIEN1, SLCO4A1-AS1, TCIRG1, KBTBD11-OT1, RNF217-AS1, IL18RAP, FAM3C, SELENOM, RIMS3, ERICH6B, RASSF8, ITPRIP, FIGNL1, PCK2, C10orf53, CHCHD3, GDE1, SCD5, TRMT6, ENSG00000253669,
ENSG00000227110, C1orf220, AL672277.1, RN7SL448P, NDUFB8, DLL1, GET4, RAB36, CFAP68, RHOQ, PLIN3, GCH1, CDK2AP2, VAMP2, NR1H3, MIR4757, RALBP1, UBXN4, ENSG00000270332, ZDHHC12, HNRNPA2B1, RAB23, EPAS1, ENSG00000259060, PAXIP1-DT,
ENSG00000280122, SHISA5, SET, CYTH3, LSP1, INSYN2A, KIF7, ENSG00000254924, DNMBP, TRAF5, AFG3L1P, ENSG00000258624, NTHL1, SF3B1, IWS1, ZBTB49, ZNF487, GMNN, GSR, RPS21, ZNF704, CLEC9A, SYT3, TMEM225B, AC107373.2,
ENSG00000279450, ATG7, MYOM2, SNORA13, PARP11, FBXL19, FBXO5, NMNAT1, MACROH2A1, ENSG00000158747, NDUFAF3, MIF, TBCC, GGNBP2, ENSG00000236519, HLX-AS1, AC010531.7, KLHL18, AC073050.1, PPIA, ZNHIT3, NR2E1, MTX1, KTN1-AS1, C14orf39,
ENSG00000281501, ENSG00000271857, INSIG1-DT, ERCC6L2-AS1, LAMTOR4, KRT18P12, CHKA, IRF2-DT, SMARCE1, SELL, SNORD18B, TMEM209, MIR137HG, PHF20, CSNK1G1, MICB, PDZD8, ACTB, ENSG00000249079, SMARCA4, ENSG00000258748, PDGFRB, APCDD1L-DT, PEX11G, UBE2K,
PARM1, CSAD, FRG1JP, RGMB, GALNT14, PCMT1, SERAC1, RN7SL108P, MAP3K6, UBE2V2, CHD1, MAPK15, HARS1, FCHSD2, UBE2J1, FANK1, KDM8, GRID1, NAA50P2, AC104564.3, DDX46, SLC35F6, ZNF416, ENSG00000145979, CELSR1,
ENO1, AXDND1, ENSG00000227713, PABPC4, RNA5SP180, LOC124908064, AC010719.1, TOPBP1, PRKAG1, CDCA7P1, LUZP1, ARMCX4, TMEM60, PIGH, AC019131.1, MIR4261, PACRG, GRN, MRPS18B, CTNND2, PSMD8, ME1, HOXA9, TMEM250, SUCLG2-DT,
AC100778.3, TUBGCP3, UBE2R2, RGL2, CDKN2AIP, SUGT1-DT, TMEM18-DT, LYPLAL1, ENSG00000218350, FBLN1, MAPK3, HERC2P2, EFNB3, GRIK5, SPX, TMED2, GNL1, PKM, FLI1, LINC01336, CDKN3, ENSG00000267278, TMPO, ZCWPW2, B2M,
ENSG00000236583, OSTF1, ACVR1, PXMP4, ENSG00000259349, MTSS2, BCAR3, TOP1MT, TSNAX-DT, PATZ1, YIPF2, PNN-AS1, WWC1, RNY3, GGCX, SNX10, PGAP2, TSGA10, BAZ2B, ZAR1L, PSMC4, NUP214, A1BG, PPWD1, CANX,
BYSL, FLNB, MYO3A, NIT2, CACNA1I, PRR5L, E2F5, CCDC144NL, SIN3A, AFAP1L1, PFN4, ZNF326, ENSG00000229345, MAPKAPK5-AS1, NCK1-DT, SCYL2, KRABD2, SLC25A12, GFRA2, SMPD1, HSPB9, HELZ, AC072062.1, ZBTB37, ENSG00000120709,
LINC01511, LRRC37A17P, ENSG00000257622, PDIA4, FAM114A1, CPNE5, C1orf56, ENSG00000235278, PSMB4, EMC6, HIRA, ENSG00000248336, DYRK2, RPL4, ENSG00000255966, GOLGA4, ENSG00000100101, LOC124905176, ENSG00000228974, CEP19, RPH3AL-AS1, PLIN2, AC026691.1, ENSG00000235665, RTN4R,
CNTLN, RTCA, CALHM6, SCAPER, ENSG00000255145, RN7SL299P, CFAP65-AS1, LINC01775, ZNF606-AS1, RAB5A, KRTAP21-3, PCYT2, EIF5A2, TUB, ALG1L10P, OSGIN1, HBM, ATP5PO, SDC3, ADO, SFRP4, ENSG00000281311, CHMP5, NRIP1, LINC00910,
FZD8, OTUD3, KDM5C, BICD1, NFKBID, SUCLG2, ENSG00000225216, PAXBP1-AS1, LINC01254, ENSG00000253299, FKBP5, SGSH, MILIP, SYMPK, GRIFIN, CAV2, GCC1, NAXE, ZNF391, H4C8, ISCA2, EXOC3L2, KCTD21, HIST1H3B, PIGM,
ENSG00000274760, UBN1, HLA-DOA, ENSG00000260735, DNAJB6, FAM21EP, AL121672.3, LIMD1, ASXL2, CKLF, MINDY2-DT, ENSG00000245059, MED23, ENSG00000272916, FHIP1A-DT, SLC35E2B, EPB41L4A, RPUSD4, PDLIM2, CLBA1, FAM86HP, TRPM7, PAQR9-AS1, NSD1, ENSG00000283233,
PAPOLA, CBX5, LINC00968, ENSG00000251435, ETV1, KALRN, KIF1A, ENSG00000279322, PSTPIP2, ENSG00000223749, ANXA6, MEX3D, RPL23AP82, COL19A1, TPM3P9, PGBD2, ATP6V1E2, CRHR1, SNX8, LINC00427, FAM78A, MTIF2, ALOX15B, PMS2P3, SALL4P5,
TSSK3, ESR1, AC012313.7, SAXO5, ENSG00000279227, MED13L, CREB1, UMAD1, LRRC8E, CGB7, LRRC56, METTL23, IL17RC, STOX2, KLHDC3, NTNG1, EPRS1, SNHG25, SLC39A2, LINC01849, ENSG00000256500, TMEM165, MIR5191, SIN3B, LANCL1,
ENSG00000265008, LOC101926956, ENSG00000272853, VAC14-AS1, ANAPC2, APCDD1, ISY1-RAB43, MMP24OS, ZMIZ2, HOXD8, ENSG00000275945, AC016027.1, AC007993.2, ENSG00000244286, SLC7A8, SNORA7A, TMBIM1, IFNAR2, SPCS2, RSAD1, RAB28, TUBA1C, Z98884.1, SERINC2, LUC7L3,
H2BC15, AL139288.1, AL138762.1, GS1-24F4.2, MIR4280, LOC100422399, VRK2, IDH1-AS1, RCL1, SNHG16, TNFSF13B, ENSG00000273167, ARHGEF19, COMMD8, CCDC28A-AS1, NALT1, CUL4B, TMEM184B, SNN, USP47, PCCB, DHCR7, ENSG00000243501, ACTN4, SMIM15,
TADA1, PYCR2, UBE2M, AC233992.3, GABRB3, GPANK1, HGS, ANKS3, CDH18, COMMD2, PILRB, SCFD1, TNS2-AS1, DPYS, SYN1, IGKV6D-41, FALEC, RAB24, RP2, SSU72-AS1, TVP23B, ENSG00000233937, TRNT1, MIR5695, CATSPERG,
SELENOO, TMEM255A, SPHK2, GHR, NEMF, SLC16A14P1, EEF2, PRSS35, EDRF1-DT, SUN3, ENSG00000279140, ENSG00000206120, PAM16, GTF3C3, ENSG00000239500, NT5C2, EBF4, LCA5, ROSSALIND, RNU6-792P, PMF1-BGLAP, AL355482.1, ENSG00000249846, MIR744, PPP1R3D,
FILIP1L, HMCES, ZNF329, THOC7, MRPL15, GREM1, ZNF362, KCNG3, MREG, TWF2, ADPRHL1, CDKL1, ASPNAT, AC016405.2, ENSG00000257921, LGR4, XK, P3H2, PSMD2P1, AL359711.2, PLP2, TRNAU1AP, LY6E, SLC9B1, NPHS1,
SNX21, BBS9, YTHDF2, RNF114, ATP5MGP3, MRPL46, RALBP1P1, ENSG00000225710, YAE1-DT, TTLL3, PITRM1, FOXP4-AS1, TAB1, IL10RA, TIAM1-AS1, DENND4A, ZSCAN26, ENSG00000258285, HNRNPUL1, H4C16, TARS3, AC011676.4, ARL6IP1, LTV1, KMT5AP3,
BBC3, MIER1, MPHOSPH9, SUPT20H, ATP5F1A, ENSG00000235816, DCLRE1B, GMPPA, CCDC88C, AQP4, ENSG00000236278, MIR34B, MTNR1A, TBK1, SDC1, ENSG00000260641, FAM76B, DCAF4, RAB35-AS1, IL4I1, H1-10, GATAD2A, SEC23IP, POC1A, ABR,
SGK1, RELN, FGD1, SNHG12, CORO2A, EIF2B4, RALYL, RETREG2, CREM, SF3B6, ENSG00000188460, AMZ2P1, C1QTNF1, USP12, TOX2, AVIL, DCTPP1, AC090826.2, TCTA, HPS3, ENSG00000251537, AC074286.1, SNHG5, THOC6, AAMDC,
SRSF4, TAF11, LINC01132, SS18L1, MSMO1, THUMPD1, ENSG00000169093, MALT1, DDX11, AC002384.1, ARPC1A, KRTAP8-1, CLTA, SOX11, CD27-AS1, AC108058.1, ABAT, IGF1R, SEC63, HSPBP1, HPN, LOC101927608, PPP1R3C, TALDO1, LINC02716,
MCEMP1, SLC16A3, ENSG00000263958, PIF1, RUSC2, CKMT2-AS1, AP001046.1, ZHX3, ENSG00000274915, GOLGA7, AC009133.4, ENSG00000253266, FAM216A, PHF21B, LANCL3, RRN3P1, KHDC1, ZBED11, LSM8, ENSG00000228986, PGAM5, ENSG00000254678, TMC6, ADAMTS14, ENSG00000226967,
PGAP4, RASSF1, NOL9, PCDH7, ENSG00000122872, ENSG00000272896, STK10, ACSS1, PLEKHG6, PLCB2, FADS6, POLR2F, IQCE, TRIM3, RAD51-AS1, ENSG00000224361, PDE4DIP, AL135905.1, COX14, AC016687.2, AP1B1, GADD45B, PAQR4, RCAN2-DT, DNASE2,
ENTPD5, HERPUD2-AS1, PRKCH, THOP1, GOLGA5, STK32A, KIF11, MFAP3, ENSG00000230142, FKBP8, CARHSP1-DT, YPEL2, ECH1, BTBD9, ZBTB33, BPNT2, NBPF25P, IGFBP3, ZNF511-PRAP1, CDON, KAT6B, CABLES1, AC023509.3, RTN4RL1, REM1,
CS, ILRUN-AS1, CHML, AL080276.2, MCOLN2, ATP10D, RPS6KA1, PCGF5, FAM111A-DT, ENSG00000257545, TMEM186, TRIP6, SNHG11, UCN2, IPO9-AS1, PLPBP, MIR4317, ENSG00000196826, FAM181A-AS1, CDKN2A, PRKX, ARHGAP23, TPGS2, AC010319.3, ENSG00000185607,
ADRA2B, HDAC10, CC2D1A, CFAP77, KAT14, ENSG00000224043, ST6GALNAC3, ANKRD37, LMBR1L, PRIM1, PCED1A, LAMTOR2, UNC80, GPR146, SLC2A8, ENSG00000236779, LSM5, PDZD9, CIMIP5, HLA-L, AC055811.3, TRABD-AS1, KCNH1, SPTBN4, SLCO5A1,
LOC124902076, ENSG00000253852, C17orf100, NPPC, TMEM158, COL4A1, SH2D7, SAAL1, RPUSD1, HOXA4, YWHAG, RNF14P3, AIFM3, EXTL2, ADAMTS15, BCCIP, ZNF853, AC135012.1, RAPGEF2, AC020558.1, PRX, PRR29, ENSG00000188828, MYL11, SYT12,
ODAD1, SALL4, SMG9, ENSG00000231933, OSGEPL1-AS1, BEND4, PACRGL, MASTL, ENSG00000253695, MCC, BICC1, LRRC4, TINF2, DDX43, ENSG00000239569, RRM1, RAD9A, WDR20, POGLUT1, CUL1, PEAK1, SLC44A3-AS1, FOCAD-AS1, TRMT10B, LOC101927661,
ENSG00000231304, ELOA, ENSG00000281620, ENSG00000215158, NACC2, MTHFD1
